Organism: Homo sapiens
Source: CellMarker 2.0
Tissue: Stomach
Condition: Gastric adenocarcinoma of fundic-gland type

Marker genes (2):
- H+K+-ATPase: experiment (PMID 34268625)
- pepsinogen-I: experiment (PMID 34268625)

Cell type: Chief cell, Stomach, Gastric adenocarcinoma of fundic-gland type
Papers: Gastric epithelial neoplasm of fundic-gland mucosa lineage: proposal for a new classification in association with gastric adenocarcinoma of fundic-gland type. Journal of gastroenterology 2021 (PMID 34268625)
